TAS1R1 (Homo sapiens): relations recorded in MSigDB transcription factor motif sets

TAS1R1 has its expression controlled by CEBPA; MYOD1; MYOG; REPIN1; RUNX1; TCF3; UBP1.